# stomach serosa

Organism: Mus musculus
Source: Alliance of Genome Resources curated wild-type expression
Aspect: anatomical structure

Genes expressed here (1):
- Ly6k (lymphocyte antigen 6 family member K): (TS28, immunohistochemistry) PMID:20920470

Identifier: EMAPA:35822
Parent terms: part of stomach wall
